Organism: Homo sapiens
Source: Human Phenotype Ontology gene annotations

Genes with this phenotype in their diseases (5):
- VAC14 (VAC14 component of PIKFYVE complex): Yunis-Varon syndrome (ORPHA:3472, occasional)
- ATP6V0A2 (ATPase H+ transporting V0 subunit a2): Wrinkly skin syndrome (ORPHA:2834, very frequent)
- FIG4 (FIG4 phosphoinositide 5-phosphatase): Yunis-Varon syndrome (ORPHA:3472, occasional)
- HNRNPH1 (heterogeneous nuclear ribonucleoprotein H1): neurodevelopmental disorder with craniofacial dysmorphism and skeletal defects (OMIM:620083, 1/1)
- B3GALT6 (beta-1,3-galactosyltransferase 6): B3GALT6-related spondylodysplastic Ehlers-Danlos syndrome (ORPHA:536467, very frequent)

Phenotype: Slender long bones with narrow diaphyses
Reduced diameter of a long bone with a more pronounced reduction of the diameter of the diaphysis of the long bones.
Identifier: HP:0004993
Synonyms: Slender long bones with narrow shaft
Parent terms: is a Abnormal diaphysis morphology; is a Slender long bone
